# RNA polymerase I core factor complex

Organism: Xenopus tropicalis
Source: Gene Ontology annotations
Aspect: cellular component
Evidence codes: IBA biological aspect of ancestor; IEA electronic annotation

A RNA polymerase I-specific transcription factor complex that is required for the transcription of rDNA by RNA polymerase I. In yeast the complex consists of Rrn6p, Rrn7p, and Rrn11p.

Genes annotated directly (1):
- taf1b (TATA-box binding protein associated factor, RNA polymerase I, B): part of, IEA; IBA

Identifier: GO:0070860
Parent terms: is a RNA polymerase I transcription regulator complex
